# positive regulation of calcidiol 1-monooxygenase activity (GO:0060559)

Organism: Mus musculus
Source: miEAA, GO Annotations indirect mature

microRNAs (8):
- mmu-miR-298-5p
- mmu-miR-351-5p
- mmu-miR-296-3p
- mmu-miR-125b-5p
- mmu-miR-19a-3p
- mmu-miR-125a-5p
- mmu-miR-122-5p
- mmu-miR-146a-5p
